Organism: Mus musculus
Source: miEAA, miRBase Seed family mature

microRNAs (1):
- mmu-miR-718

microRNA set: UUCCGCC
